# branched-chain alpha-ketoacid dehydrogenase complex

Organism: Gallus gallus
Source: Gene Ontology annotations
Aspect: cellular component
Evidence codes: IBA biological aspect of ancestor; IEA electronic annotation

A multi-enzyme complex that catalyzes the oxidative decarboxylation of branched-chain alpha-ketoacids derived from L-leucine, L-isoleucine, and L-valine to branched-chain acyl-CoAs. The complex comprises multiple copies of three enzymes referred to as E1, E2 and E3: branched-chain alpha-ketoacid dehydrogenase (E1, a heterotetramer of two alpha and two beta subunits), dihydrolipoyl transacylase (E2), and dihydrolipoamide dehydrogenase (E3). Additional proteins may also be present.

Genes annotated directly (4):
- BCKDHA (branched chain keto acid dehydrogenase E1, alpha polypeptide): part of, IBA; IEA
- BCKDHB (branched chain keto acid dehydrogenase E1 subunit beta): part of, IBA; IEA
- DBT (dihydrolipoamide branched chain transacylase E2): part of, IBA; IEA
- DLD (dihydrolipoamide dehydrogenase): part of, IEA

Identifier: GO:0160157
Synonyms: BCKD complex; BKDH complex
Parent terms: is a alpha-ketoacid dehydrogenase complex; is a transferase complex
